# ionotropic glutamate receptor signaling pathway

Organism: Xenopus laevis
Source: Gene Ontology annotations
Aspect: biological process
Evidence codes: ISS sequence or structural similarity

The series of molecular signals initiated by glutamate binding to a glutamate receptor on the surface of the target cell, followed by the movement of ions through a channel in the receptor complex, and ending with the regulation of a downstream cellular process, e.g. transcription.

Genes annotated directly (1):
- app.L (amyloid beta precursor protein L homeolog): acts upstream of or within, ISS

Identifier: GO:0035235
Synonyms: ionotropic glutamate receptor signalling pathway
Parent terms: is a glutamate receptor signaling pathway; is a ligand-gated ion channel signaling pathway
